# Descending Thin Limb Cell (id:161)

Organism: Homo sapiens
Source: Enrichr library HuBMAP ASCT plus B augmented w RNAseq Coexpression
Set type: marker genes of a cell type
Resource: https://hubmapconsortium.github.io/ccf-asct-reporter/

Genes (101):
AGT FRZB HTRA1 MXRA5 COL3A1 ANTXR1 NTM NES LIFR HSPB8 ANK2 TEK FBXL7 APOE MMP2 FNDC4 BGN SDC3 PRICKLE2 NAV2 MPDZ PDGFRA COL14A1 GUCY1A2 COL6A1
ABCA8 CRYAB PLPP3 LUM PTPN21 DCN COL4A2 ANGPTL2 SDC2 CXCL12 CPE COL4A1 GPRC5B STARD13 TIMP3 TMEM47 THY1 C1S FGF1 COL16A1 KIAA1755 IGFBP5 ADGRL4 PDZRN3 THBS2
MRAS LAMA4 PCDHGC3 CACNA2D1 DAAM2 SEMA6D CDH11 ADAMTS9 SOD3 PPP1R3C DKK3 COL1A2 C1QTNF5 SPARC PRRX1 DDR2 COL5A2 SORBS1 PMP22 C1R SPARCL1 PLSCR4 TLN2 VCAM1 SATB2
FIBIN EDIL3 SPP1 SGCD RASL12 LAMA2 PHLDB1 PDGFRB EDNRB PTPRD COL11A1 LDB2 PTN LMOD1 FAM13C ISLR GJA1 OLFML3 DPYSL3 FBN1 FN1 PCDH18 EPB41L1 DOK5 POSTN
TNS2
